hsa-miR-153
Homo sapiens, Harmonizome dataset TargetScan Predicted Nonconserved microRNA Targets

Link: http://www.targetscan.org/cgi-bin/targetscan/vert_70/targetscan.cgi?mirg=hsa-miR-153
Set type: microRNA
Association: target gene-microRNA associations predicted using nonconserved miRNA seed sequences
Measurement: association by computational motif search

Genes (203):
CELA2A SERAC1 FABP2 CBLIF CELA2B FOXR2 HMSD SLC14A1 NPHP4 PMP2 PPA2 SLC66A3 SCLT1 TLCD2 OPRM1 FBXO8 ANGPT1 EYS IDO1 GGCX ISCA2 TAF7 FBXO4 SLC2A9 FAM110B
IL31RA NEK1 RPS6KA5 RUNDC3B ZNF799 WWOX ZNF443 POTEC FRG2 TNFSF10 CMTR2 RASL12 DSG2 UCKL1 PCTP ACTN3 FXR1 UBA6 SPATA18 ZNF816 TMEM212 FRG2C PCDH7 ICAM4 MTFR1
GARIN1B EGFLAM DCLRE1B ARL13B CREM SYNPO2 CD69 NEFL SPRR2D TRUB1 CD109 SH3YL1 FRK DRC4 CPED1 ZNF808 ZNF84 STRIP2 DCLK1 PARD6G EFNA5 CLDN16 MS4A2 LPCAT2 BAD
GEN1 ICE2 PHKG2 TF SPRR2A CAPN14 UFSP2 IBSP GTF2F2 FAM169A UIMC1 ZNF578 ANGPT2 ASPH HNRNPA2B1 MKX GDF10 GJB4 CAND1 LRRK1 MXRA7 ZMYND11 ANKRD42 CRACD SLC75A1
FAM111B ZYG11A MYNN AHR VIT MAMLD1 TBC1D9B SLC25A43 STAM2 KRT26 PCDHB2 ATF5 BRCA1 USP9Y C22orf39 SCIN BRIP1 CCDC110 URB2 STIMATE TRIM58 CDC25C SLC6A15 TOPORS ZFAND5
LAP3 SV2B LDLR ZNF552 ANXA13 ZNF611 ARHGAP24 HNRNPC PLEKHG7 INPP5D ACTC1 SEPTIN2 STAT6 SERPINB9 G2E3 PRR16 EXT2 GKAP1 ICOS ITGB1 NFATC2IP ZNF431 GTF2H3 C6orf62 LUZP4
ITPR1 TSPYL5 HOOK1 S1PR3 EHD3 AP1S2 ARHGAP31 CIMIP1 DNAJC25 EIF5A2 ZNF879 CCT5 SLC31A2 EPHA10 SLC25A21 ETFBKMT KCNE1 GNG11 BTG1 ELOVL7 PHB1 ENTREP3 DOK2 EMB ZNF441
APH1B TIFAB ASAP2 SRSF7 ANKRD29 SLCO1B3 HMGCLL1 ARL15 DNA2 DCAF8L1 RPL22L1 LDOC1 NT5E CALHM2 XPNPEP3 ZNF761 OBI1 XK CEACAM19 KCNRG ACTBL2 NME8 POFUT1 CHCHD1 TMED7
DBT TMED5 ATP1B3
